# dynamin

Organism: Homo sapiens
Source: Harmonizome dataset GeneRIF Biological Term Annotations
Set type: biological term
Association: gene-biological term associations from literature-supported statements describing functions of genes
Measurement: association by literature curation

Genes (58):
- CTNND1 (catenin delta 1)
- IL5 (interleukin 5)
- CCDC88A (coiled-coil and HOOK domain protein 88A)
- SRC (SRC proto-oncogene, non-receptor tyrosine kinase)
- EGF (epidermal growth factor)
- KCNA2 (potassium voltage-gated channel subfamily A member 2)
- KLF6 (KLF transcription factor 6)
- NOSTRIN (nitric oxide synthase trafficking)
- CTTN (cortactin)
- OPA1 (OPA1 mitochondrial dynamin like GTPase)
- ARF6 (ARF GTPase 6)
- MYO1E (myosin IE)
- CD36 (CD36 molecule (CD36 blood group))
- OCLN (occludin)
- SNX9 (sorting nexin 9)
- TIAM1 (TIAM Rac1 associated GEF 1)
- DNM1L (dynamin 1L)
- APP (amyloid beta precursor protein)
- B2M (beta-2-microglobulin)
- ITSN1 (intersectin 1)
- ARRB2 (arrestin beta 2)
- ABL1 (ABL proto-oncogene 1, non-receptor tyrosine kinase)
- DNM3 (dynamin 3)
- C5AR1 (complement C5a receptor 1)
- CD44 (CD44 molecule (IN blood group))
- ARRB1 (arrestin beta 1)
- CCR2 (C-C motif chemokine receptor 2)
- EGFR (epidermal growth factor receptor)
- HRH2 (histamine receptor H2)
- PLD1 (phospholipase D1)
- HGF (hepatocyte growth factor)
- MAPK3 (mitogen-activated protein kinase 3)
- STAT3 (signal transducer and activator of transcription 3)
- SNX18 (sorting nexin 18)
- BIN1 (bridging integrator 1)
- PLD2 (phospholipase D2)
- MX1 (MX dynamin like GTPase 1)
- DNMBP (dynamin binding protein)
- DNM1 (dynamin 1)
- DNM2 (dynamin 2)
- MAPK1 (mitogen-activated protein kinase 1)
- RAC1 (Rac family small GTPase 1)
- FNBP1 (formin binding protein 1)
- SH3GL1 (SH3 domain containing GRB2 like 1, endophilin A2)
- RHOA (ras homolog family member A)
- SLC22A6 (solute carrier family 22 member 6)
- MUC1 (mucin 1, cell surface associated)
- CBL (Cbl proto-oncogene)
- MET (MET proto-oncogene, receptor tyrosine kinase)
- ROCK1 (Rho associated coiled-coil containing protein kinase 1)
- UBASH3A (ubiquitin associated and SH3 domain containing A)
- NCF1 (neutrophil cytosolic factor 1)
- ARHGDIA (Rho GDP dissociation inhibitor alpha)
- GABRA1 (gamma-aminobutyric acid type A receptor subunit alpha1)
- RABGEF1 (RAB guanine nucleotide exchange factor 1)
- MEIS1 (Meis homeobox 1)
- CAV1 (caveolin 1)
- AP2M1 (adaptor related protein complex 2 subunit mu 1)
